# Condensin I subunits

Organism: Homo sapiens
Source: HGNC gene groups

References: PMID:22855829.

Members (5):
NCAPG, NCAPD2, SMC2, NCAPH, SMC4

Identifier: HGNC group 1452
Parent terms: subgroup of Condensin subunits
